Organism: Danio rerio
Source: ZFIN single-gene phenotypes, by affected structure or process
Aspect: biological process

Genes whose perturbation gives this phenotype (5):
- mfsd2aa (MFSD2 lysolipid transporter A, lysophospholipid a): (disrupted) s896Tg + MO1-mfsd2aa ZDB-PUB-150526-2
- pald1b (phosphatase domain containing paladin 1b): (decreased process quality) s843Tg + MO1-pald1b ZDB-PUB-120223-2
- spock1 (SPARC (osteonectin), cwcv and kazal like domains proteoglycan 1): (decreased process quality) spock1<hm41/hm41>; s896Tg ZDB-PUB-230713-39; (decreased process quality) spock1<hm43/hm43>; sj3Tg ZDB-PUB-230713-39; (decreased process quality) spock1<hm43/+>; spock1<hm41/+>; s896Tg ZDB-PUB-230713-39
- tnfrsf19 (tumor necrosis factor receptor superfamily, member 19): (decreased process quality) s843Tg + MO2-tnfrsf19 ZDB-PUB-120223-2
- tnfrsf21 (tumor necrosis factor receptor superfamily, member 21): (decreased process quality) s843Tg + MO2-tnfrsf21 ZDB-PUB-120223-2; (decreased process quality) s843Tg + MO1-tnfrsf21 ZDB-PUB-120223-2

Phenotype: establishment of blood-brain barrier
Establishment of the barrier between the blood and the brain. The cells in the brain are packed tightly together preventing the passage of most molecules from the blood into the brain. Only lipid soluble molecules or those that are actively transported can pass through the blood-brain barrier.
Identifier: GO:0060856
Synonyms: establishment of BBB; establishment of blood/brain barrier
Parent terms: is a cell development; part of central nervous system development
